primary ciliary dyskinesia 5
Rattus norvegicus, Rat Genome Database disease ontology annotations

A primary ciliary dyskinesia that is characterized by autosomal recessive inheritance with early onset of a progressive decline in lung function and has material basis in homozygous mutation in the HYDIN gene on chromosome 16q22.

Identifier: DOID:0110617
Synonyms: CILD5; HYDIN-RELATED DISORDER; HYDIN-RELATED DISORDERS; primary ciliary dyskinesia 5 without situs inversus
Parent terms: is a primary ciliary dyskinesia
Evidence codes: ISO sequence orthology

Genes annotated directly (1):
- Hydin (Hydin, axonemal central pair apparatus protein): ISO from CTD; ISO from OMIM; ISO from ClinVar PMID:25741868
